Compound: BMS-387032/SNS-032
Species: Homo sapiens
Database: DSigDB
Evidence: kinase inhibitor profiling, Kinome Scan panel

Targets (37):
- CDK9 (cyclin dependent kinase 9): Kd 76.0 nM
- MYLK2 (myosin light chain kinase 2): Kd 980.0 nM
- CSNK1E (casein kinase 1 epsilon): Kd 950.0 nM
- CDK7 (cyclin dependent kinase 7): Kd 31.0 nM
- CDK19 (cyclin dependent kinase 19): Kd 950.0 nM
- MAPK15 (mitogen-activated protein kinase 15): Kd 120.0 nM
- CDK15 (cyclin dependent kinase 15): Kd 740.0 nM
- CDK4 (cyclin dependent kinase 4): Kd 66.0 nM; Kd 69.0 nM
- CASK (calcium/calmodulin dependent serine protein kinase): Kd 400.0 nM
- TAOK3 (TAO kinase 3): Kd 620.0 nM
- CDK5 (cyclin dependent kinase 5): Kd 740.0 nM
- STK17A (serine/threonine kinase 17a): Kd 440.0 nM
- CSNK1A1 (casein kinase 1 alpha 1): Kd 1000.0 nM
- DYRK1B (dual specificity tyrosine phosphorylation regulated kinase 1B): Kd 200.0 nM
- CLK1 (CDC like kinase 1): Kd 410.0 nM
- MAPK6 (mitogen-activated protein kinase 6): Kd 500.0 nM
- MAPK7 (mitogen-activated protein kinase 7): Kd 650.0 nM
- STK36 (serine/threonine kinase 36): Kd 260.0 nM
- CDK3 (cyclin dependent kinase 3): Kd 56.0 nM
- CILK1 (ciliogenesis associated kinase 1): Kd 150.0 nM
- CDKL2 (cyclin dependent kinase like 2): Kd 41.0 nM
- DCLK2 (doublecortin like kinase 2): Kd 1000.0 nM
- PRKD3 (protein kinase D3): Kd 750.0 nM
- CDK16 (cyclin dependent kinase 16): Kd 7.1 nM
- CDK2 (cyclin dependent kinase 2): Kd 69.0 nM
- PHKG2 (phosphorylase kinase catalytic subunit gamma 2): Kd 460.0 nM
- CLK4 (CDC like kinase 4): Kd 800.0 nM
- CDK18 (cyclin dependent kinase 18): Kd 44.0 nM
- CDKL5 (cyclin dependent kinase like 5): Kd 1.7 nM
- CDK17 (cyclin dependent kinase 17): Kd 13.0 nM
- CDK14 (cyclin dependent kinase 14): Kd 690.0 nM
- CDK11B (cyclin dependent kinase 11B): Kd 98.0 nM
- GSK3A (glycogen synthase kinase 3 alpha): Kd 28.0 nM
- DYRK1A (dual specificity tyrosine phosphorylation regulated kinase 1A): Kd 340.0 nM
- CDK11A (cyclin dependent kinase 11A): Kd 48.0 nM
- CDK13 (cyclin dependent kinase 13): Kd 23.0 nM
- GSK3B (glycogen synthase kinase 3 beta): Kd 37.0 nM
